Set: DNA strand elongation
Species: Homo sapiens
Database: Harmonizome dataset GO Biological Process Annotations 2025
Description: The DNA metabolic process in which a DNA strand is synthesized by adding nucleotides to the 3' end of an existing DNA stand. (Gene Ontology, GO_0022616)
Link: http://amigo.geneontology.org/amigo/term/GO:0022616
Set type: biological process
Association: gene-biological process associations from curated gene annotations
Measurement: association by literature curation

Genes (13):
ARTN, DCLRE1B, MCM3, MCM4, MCM7, MRE11, POLA1, POLD2, POLD3, RAD50, RFC3, RFC4, TERT
